# KLF16 (KLF transcription factor 16)

Organism: Homo sapiens
Source: ChIP-Atlas target genes
Method: ChIP-seq peaks within 1 kb of the transcription start site, averaged over public experiments; at most 1,000 genes are listed

Genes ranked by mean peak score (1000):
MTRNR2L2 IQSEC3 NPAS4 UNK XKR7 ODC1 MTRNR2L8 TMEM222 HTR5A OGA L1CAM WASHC2C SCNM1 LYSMD1 NADK2 XPO1 CELSR3 MOB1B ATF6 IQCH AAGAB GET4 DIXDC1 GLRA1 IL1R1
NUF2 NFE2 RAB37 TSC1 GFI1B CCNG2 BNIP3L TCF3 RPL38 CPLX2 SLC39A3 NEURL2 CTSA TATDN3 NSL1 BARHL1 CLPTM1 PPDPF H2BC15 H2AC15 ZNF696 ERLIN2 IPO4 CHCHD5 UBE2Q1
MARCHF2 STX16 DNAJB2 SECISBP2L POLR2J3 KIAA1586 PPOX LRP6 WRAP53 SLC25A51 NME1-NME2 NME1 MED23 WDR74 NDUFS3 KBTBD4 HMBS GPCPD1 WASHC2A TSFM RIMOC1 FBXW8 CCDC88A BTNL10P POLR3B
EPHA10 PTP4A1 CHGB PCIF1 TRIP4 MAN2A2 INO80B NAGK ARRDC3 ZMPSTE24 SLC3A2 GABARAP ILF3 VTA1 NMBR GSPT1 POLM ZSCAN31 BLVRB TUFT1 LHFPL5 BLOC1S1 TMED2 COA6 MARCHF8
GUK1 ZNF451 C17orf75 HDAC6 AJUBA HPCA FRG1 GPATCH1 G6PC3 PLK1 MAD2L2 UBFD1 EARS2 TMEM230 TRIM56 IRF9 EDC3 PEX3 ADAT2 USP30 RPS7 PRAME GYPE PPP5D1P CALM3
GOLGA3 LAMTOR5 BNIP1 IFT38 EDC4 AARS2 ZNF599 C21orf58 MRPL40 HIRA FBH1 ANKRD16 TMEM242 SNAP25 LONP2 ABCC11 CCDC91 DENR HERC1 GBA1 SSBP1 KCTD5 PSMF1 SF3A3 DLGAP4
MMUT CENPQ ANK1 DPY19L4 MAPK8IP2 MBD6 SMYD5 SELENOW STAT3 ZBTB37 KDM3A SDE2 C3orf86P PRDX1 CNEP1R1 TIMM50 POLR2H NOL7 TMEM248 TCP11L2 SETD1A DHDDS CENPS-CORT CENPS TMEM102
IBA57 SST KANSL3 SLFN14 RAB5IF MST1 GYPB CFAP20 NRL METTL9 HSPE1-MOB4 HSPE1 HSPD1 ZNF581 SPATC1L SLC12A5 LRCH4 FBXO24 ENDOV CCDC97 RBM28 FRA10AC1 RAB11A VAMP3 SNAP47
JMJD4 CDC25A MAZ PRPSAP1 DBF4B FBXO22 VILL TRPM4 CYB5R4 PAFAH2 ZNF408 TFR2 ARHGAP1 TTC4 USPL1 TRDMT1 HMGB1 DCP1A CDK5RAP1 CSTF3 PRPF6 TBCB POLR2I TOB2 LOC112694756
FUS EMD PPP4R3B CCNT2 SRCAP LOC730183 GYPA RBBP5 STMN3 ST6GAL1 OPA1 TAMM41 PKM MTF2 SPNS1 KMT2E DCAF10 CTNNB1 NTSR2 SMARCD2 MED20 BYSL RPL27 YJU2 MRPS15
HAGH FAHD1 DUS2 DDX28 DCAF11 XPO6 VGF DDAH2 RIPOR3 E2F6 ZNF202 SNX17 EIF2B4 GORASP2 H4C15 H4C14 CASC3 SLC25A32 PRR5 DCAF13 MRPL44 GDAP1L1 MAP1LC3C GTF2H4 COASY
ATR POLDIP3 BAG6 CCNI VPS29 RAD9B SLC24A1 INTS14 SLC45A4 HEATR1 GID8 DIDO1 CREBL2 UNC50 GPN3 FAM216A COA5 SASS6 NOL12 ZNF212 PLEKHM3 POLR3E SPINK4 SMG8 CDIP1
PAXBP1 HEXA DMTF1 SDSL VPS33A TMEM9 RGPD2 RGPD1 ZBTB45 RTF2 GINS1 UBE2L3 FITM2 NRSN1 HEXIM1 CLUH CCNL1 MRPS31 TIGD1 POLR3D EIF4E2 RPTOR HES3 TRUB2 GNE
COQ4 PDE4C STXBP3 EIF2D VWA7 LRRC59 POLE3 C9orf43 DSTYK SLC7A6OS PRMT7 ERBB3 SIRT4 SLC39A11 CWC25 CDK4 YARS1 S100PBP NLE1 LYL1 CCDC59 TBCD RFX1 BRPF1 SRRM3
TAL1 MITD1 MCOLN1 LRRC37A3 UROD CCAR2 DDX41 CPPED1 NOTCH2NLC VAMP4 ADPRS TACO1 SRFBP1 DPP8 CD59 NPPB HEXIM2 EVI5L PISD IKZF5 ACADSB NOTCH2 PRICKLE4 FRS3 RPS15
MFF SNRPE ACVR1 ZCCHC4 TMEM181 SLX1B SLX1A BOLA2B BOLA2 TMEM208 FBXL9P GP1BB FOXJ3 OGDHL CRKL CDK12 BSDC1 SLC6A8 PNCK MTIF2 COPS7B PLA2G15 CALCOCO1 ATP5MC2 TSLIG3C
TMEM41A UTP3 CALM2 NMNAT1 LZIC TBC1D13 ZNF627 KCTD9 CDCA2 RPS19 MEF2A HEMGN PPP6C ZNF565 ZNF146 CCDC92B WDR43 TOP3B SOD2 PRRG2 NOSIP DYRK4 EIF1AD BANF1 MAPK1IP1L
RPS3A SUPT5H HSP90AB1 SEC22C SELENOH GTF2H2C ZNF292 UBOX5 FASTKD5 COMMD4 RPS12 CLTC MRPL39 PSMD9 HPD NOP9 DHRS1 NDUFS7 MRPL58 DRG2 KAT5 PTPRN ABHD16A ATP6V0D1 MARCHF7
LSG1 VPS37A NUP54 ELF2 CNOT7 PMS2 AIMP2 TOX4 RAB2B TMBIM1 RPL5 DDIT4 NDUFAB1 CPQ WWOX PRMT5 ZBTB40 UBE3B SAR1B LUC7L2 HMX3 TAS1R1 NOL9 URB1 GTF2B
DPP9 ZNF441 UCHL5 SLC25A53 RO60 NOTCH2NLB HMGB2 CCDC107 C2CD5 RBPJ EIF4A3 DHX8 H4C3 CDIPT INTS12 GSTCD SCRT1 TNFRSF21 OR52A1 PINX1 HOXB13 GTF3C3 ANKFY1 UCKL1 LARP1
GDPGP1 CIB1 BAIAP2 POLR2C ZNF335 TEFM BIRC5 PLK3 DIAPH1 TMEM87A MICU1 GANC SCRT2 THAP1 CATSPERG VEZT KNTC1 FGD6 BMS1 HEMK1 KDM1A COMMD1 PGBD5 SIRT1 SACK1A
STX18 CASS4 WTAP STMP1 ZER1 SEC14L1 NKTR ZNF384 SDHAF3 MMP24 CFAP69 UNC80 TTI2 SLC25A28 SEC13 CHCHD2 STAT1 RPS14 AKR1A1 TBC1D30 NEK2 GNS MEGF8 MAP2K2 ASB6
ZNF442 SLC25A37 KIF22 SCAMP5 GTF2H2 ADAM15 MTHFD1L HINT3 THRAP3 HUS1 ZNF747 SLC38A12 PRMT2 NAT9 RPL37 PHYH MOB4 NDUFAF5 GDF15 ESF1 CLIC4 PGLS SETDB1 PI16 LMBRD1
LSR ERMAP FKBP8 LENG8 VPS72 BOLA2-SMG1P6 USP32 ZBED11 CORO6 ZNF529 WDR36 RBSN DMXL1 COG7 AP3S2 VWC2L VPS25 ABT1 H4C5 TAF3 NOP16 IREB2 HIGD2A NABP1 MAGED2
TOMM5 ARHGEF1 SVOP SURF6 PRADC1 HPS5 GTF2H1 CCT7 GTPBP3 PIK3R3 POMT1 MIS18A BRWD1 PAK4 TUFM SLC33A1 SH2B1 MARCHF4 RTTN RNF14 TMEM170A SERTAD3 DDB2 ITGA2B SYS1
KAT7 HCFC2 GLT8D2 DNAH2 ZNF165 KPNB1 GTF2H2C_2 ITGB3BP EFCAB7 AURKAIP1 EIF2B5 SEZ6 SEZ6L2 SCGN ASPHD1 BTBD10 TRMT1 TAF1C UBE2B TOR1A LRRC47 CDKL3 BTG2 PSMD3 EXOC2
ZNF76 REXO4 DNAJC6 LRRC8D DHX16 ANKRD40 ADRM1 VRK2 EPG5 GRM1 LATS1 SRRT NOTCH2NLA BRIX1 COX16 KCTD2 ATP5PD ABCB6 RABL2B RBFOX2 PBK VIRMA SLC30A6 KMT2D CYLD
IST1 POLR3G MBLAC2 TMCC2 SPOP NBPF1 CCT2 SCAND1 CAB39 PBLD HNRNPH3 ACBD4 WASF2 NOL11 MPHOSPH10 MCEE CCNC WDR27 KCNH6 C6orf120 SLC12A9 SEC62 BUD13 MAP2K1 HEMK2
CCT8 CHRNB2 TSN ABCA3 MYLIP METTL2A ZKSCAN2 PRDX6 NFKBIL1 ATP6V1G2 KLF16 PRXL2B SHOC2 BBIP1 TRIAP1 TRMT2A RANBP1 PTPN4 RNPS1 MRPL55 CUEDC2 UBB HIBCH TMEM101 RUNDC3A
CZIB CARHSP1 SRP9 MRPS35 LRRC37B APH1A CIAO2B CES2 INKA2 DDX20 RTEL1 RFC5 DISC1 CHGA NTAN1 VAC14 PCBP2 EXD2 EIF2B3 SNRPD1 CNPY3 TPM3 TAOK1 GOT2 RMND1
DCPH1 TFRC SMIM8 ARFGEF2 SF3B6 LZTR1 FAM228B RUSF1 MATR3 CHMP7 ZNFX1 TAB3 AATF KATNA1 SMN2 SMN1 INTS4 MRPS18C HELQ WDR11 STXBP4 COX11 ZSCAN22 WSB1 PFDN2
NIT1 RPP40 LAMP1 RIF1 FAM133B DHX34 GMCL1 ATP6V1H ANKRD36 STK38 SMIM14 MAPK14 C10orf88 TOR1AIP1 TFPT RPL26L1 PRPF31 OSER1 DTD2 COIL SPRYD4 PPP6R1 PDE8A PPARD METTL1
EEF1AKMT3 KCNK12 CMIP SUGCT SPECC1 SMG7 PUF60 MPLKIP ECI1 FNTB ATAD3B MAN2C1 ZFYVE27 CSNK1D MYO9B HAUS8 AP4E1 C5orf34 ASXL1 RPL22 LARS2 FAAH USP31 SIRT6 ESCO1
ANKRD24 SPAG16 DMAP1 COX10 SPOCD1 PIGBOS1 PIGB ICE1 ARL6IP1 SNRNP70 RRP15 POLD3 SNRPD3 NR1H2 GUCD1 TPD52L2 S100Z IQGAP3 UBASH3A RRN3 FAM227B DTWD1 ZNF382 ATXN7L2 NOC4L
DDX51 SLC36A1 C4B_2 C4B SRSF2 SFXN5 MFSD11 TMEM250 DDX1 BRF2 IDH3B CAD DDX18 ZNF138 PDIK1L METTL2B SLC44A1 PLD6 AP3B2 MCM7 KLHL20 AP4M1 AAR2 ZNF3 ZBTB49
LYAR HEATR5A VPS33B TMBIM6 MTHFR GCLC CLCN6 TOMM22 THUMPD1 MRPL21 IGHMBP2 HMGN4 RPL3 GEMIN5 AZIN1 ZFPL1 SGF29 CDCA5 CASZ1 ZBTB4 POLR2A ANP32E ATAD3A EIF3C RPL10A
SLC16A9 ABCC5 RNF43 NCOA4 KLLN DCLRE1B AP4B1 MRPL38 LINGO1 ZNF843 IQCN CDK5RAP3 ATAD5 NOL8 CENPP ATF4 NOXA1 KMT2B FOXO3 ALG10 ZNF593 C1orf232 TLCD1 NXF1 TUT1
TRIM37 POLR2J NDUFAF1 MCCC1 DHRS13 AIG1 VPS13B SLC39A6 SLC35B1 MRPL19 OS9 CEP131 SCFD1 TSPAN10 NPLOC4 KIFC1 TNPO3 AVPI1 TYW3 STK16 NCAPH2 LMF2 GLB1L CRYZ RPS11
RBM17 H4C12 ZNF23 GPRC5B COMMD2 ZC3H6 KIF15 KIAA1143 HDAC2 CYP20A1 TRPC4AP TPRKB DHX33 DCXR TARS1 H4C2 CAPNS1 AHCYL2 SPN RBM45 ATF3 TMEM87B NUP107 ERLEC1 C6orf89
C18orf21 ASB3 SLC35A3 RETSAT PAIP2 SLC25A21 KCNH4 PCK2 NCDN KIAA0319L ATG101 UBE2Z PEPD STK4 ASH1L RGL2 DMTN TTC31 NPAT CCDC142 ATM YWHAB SLC35E2B RAD52 HLTF
